Organism: Gallus gallus
Source: Gene Ontology annotations
Aspect: biological process
Evidence codes: IBA biological aspect of ancestor; IDA direct assay; IEA electronic annotation

Genes annotated directly (5):
- EXO1 (exonuclease 1): involved in, IBA; IEA
- MUTYH (mutY DNA glycosylase): involved in, IBA
- PCNA (proliferating cell nuclear antigen): involved in, IBA; IEA
- POLG (DNA polymerase gamma, catalytic subunit): involved in, IDA PMID:3930505; IDA PMID:3941068
- XPC: involved in, IBA

Genes annotated directly: involved in, IEA; IBA (6):
A0A8V0XKC1 MSH2 MSH3 MSH6 PMS1 PMS2

Genes annotated directly: involved in, IEA (7):
SGF29, SETD2, RPA1, A0A8V0XL70, WRN, RPA2, MLH1

Further genes annotated to more specific terms (1):
MCM9

GO term: mismatch repair
A system for the correction of errors in which an incorrect base, which cannot form hydrogen bonds with the corresponding base in the parent strand, is incorporated into the daughter strand. The mismatch repair system promotes genomic fidelity by repairing base-base mismatches, insertion-deletion loops and heterologies generated during DNA replication and recombination.
Identifier: GO:0006298
Synonyms: MMR
Parent terms: is a DNA repair
Child terms with annotated genes: meiotic mismatch repair (1); mismatch repair involved in maintenance of fidelity involved in DNA-dependent DNA replication (1)
